purine nucleotide biosynthetic process
Macaca mulatta, Gene Ontology annotations

The chemical reactions and pathways resulting in the formation of a purine nucleotide, a compound consisting of nucleoside (a purine base linked to a deoxyribose or ribose sugar) esterified with a phosphate group at either the 3' or 5'-hydroxyl group of the sugar.

Identifier: GO:0006164
Synonyms: purine nucleotide anabolism; purine nucleotide biosynthesis; purine nucleotide formation; purine nucleotide synthesis
Parent terms: is a purine nucleotide metabolic process; is a nucleotide biosynthetic process; is a purine-containing compound biosynthetic process
Child terms with annotated genes: NADP+ biosynthetic process (3); purine ribonucleotide biosynthetic process (92); purine deoxyribonucleotide biosynthetic process (3); NAD+ biosynthetic process (15); purine nucleotide salvage (21)
Aspect: biological process
Evidence codes: IBA biological aspect of ancestor; IEA electronic annotation; ISS sequence or structural similarity

Genes annotated directly (3):
- OAS1 (2'-5'-oligoadenylate synthetase 1): involved in, ISS
- PRPS1 (phosphoribosyl pyrophosphate synthetase 1): involved in, IBA; IEA
- PRPS2 (phosphoribosyl pyrophosphate synthetase 2): involved in, IBA; IEA

Genes annotated directly: involved in, IEA (11):
IMPDH2, GMPS, MTHFD1, ADSS1, IMPDH1, PAICS, ATIC, LOC698764, ADSS2, SLC4A7, HPRT1

Genes annotated directly: involved in, IBA (5):
GART, PFAS, PPAT, PRPS1L1, PRPSAP1

Further genes annotated to more specific terms (99):
- PRTFDC1 (phosphoribosyl transferase domain containing 1)
- AK2 (adenylate kinase 2)
- GUCY2D (guanylate cyclase 2D, retinal)
- PNP (purine nucleoside phosphorylase)
- STOML2 (stomatin like 2)
- GUCY1A2 (guanylate cyclase 1 soluble subunit alpha 2)
- ADCY8 (adenylate cyclase 8)
- GUCY2F (guanylate cyclase 2F, retinal)
- AK4 (adenylate kinase 4)
- ASPDH (aspartate dehydrogenase domain containing)
- NMRK2 (nicotinamide riboside kinase 2)
- ADCY4 (adenylate cyclase 4)
- NMNAT1 (nicotinamide nucleotide adenylyltransferase 1)
- ATP5F1A (ATP synthase F1 subunit alpha)
- ATP5F1E (ATP synthase F1 subunit epsilon)
- NME4 (NME/NM23 nucleoside diphosphate kinase 4)
- NME5 (NME/NM23 family member 5)
- ADCY2 (adenylate cyclase 2)
- ADCY7 (adenylate cyclase 7)
- ATP5PB (ATP synthase peripheral stalk-membrane subunit b)
- QPRT (quinolinate phosphoribosyltransferase)
- TGFB1 (transforming growth factor beta 1)
- NPR1 (natriuretic peptide receptor 1)
- ADA (adenosine deaminase)
- DGUOK (deoxyguanosine kinase)
- NPPA (natriuretic peptide A)
- KMO (kynurenine 3-monooxygenase)
- ATP5F1B (ATP synthase F1 subunit beta)
- ADCY6 (adenylate cyclase 6)
- ATP6 (ATP synthase F0 subunit 6)
- ATP8 (ATP synthase F0 subunit 8)
- ATP5PD (ATP synthase peripheral stalk subunit d)
- A0A5F8AJS7
- F7GMK9
- NMNAT3 (nicotinamide nucleotide adenylyltransferase 3)
- DECR2 (2,4-dienoyl-CoA reductase 2)
- GUCY1A1 (guanylate cyclase 1 soluble subunit alpha 1)
- DONSON (DNA replication fork stabilization factor DONSON)
- AMPD1 (adenosine monophosphate deaminase 1)
- NME9 (NME/NM23 family member 9)
- AK1 (adenylate kinase 1)
- A0A5F7ZTZ8
- ATP5MC1 (ATP synthase membrane subunit c locus 1)
- SLC25A13 (solute carrier family 25 member 13)
- ALDOA (aldolase, fructose-bisphosphate A)
- ADK (adenosine kinase)
- ADCY3 (adenylate cyclase 3)
- A0A5F8A4Z4
- A0A5F7ZRZ3
- AFMID (arylformamidase)
- LOC706691 (ATP synthase, H+ transporting, mitochondrial Fo complex, subunit C3 (subunit 9)-like)
- NME6 (NME/NM23 nucleoside diphosphate kinase 6)
- A0A1D5QMD2
- TK2 (thymidine kinase 2)
- PAPSS2 (3'-phosphoadenosine 5'-phosphosulfate synthase 2)
- ADCY5 (adenylate cyclase 5)
- F6ZYK2
- COX11 (cytochrome c oxidase copper chaperone COX11)
- A0A5F7ZJD3
- LOC699117 (ATP synthase subunit d, mitochondrial-like)
- NPPB (natriuretic peptide B)
- F7ALL9
- NME3 (NME/NM23 nucleoside diphosphate kinase 3)
- ADCY9 (adenylate cyclase 9)
- NUDT2 (nudix hydrolase 2)
- ATP5MC3 (ATP synthase membrane subunit c locus 3)
- KYNU (kynureninase)
- NME1 (NME/NM23 nucleoside diphosphate kinase 1)
- ADCY10 (adenylate cyclase 10)
- MIMS2 (mitochondrial inner membrane scaffold 2)
- LOC707476 (ATP synthase, H+ transporting, mitochondrial Fo complex, subunit C1 (subunit 9)-like)
- NME2 (NME/NM23 nucleoside diphosphate kinase 2)
- NAMPT (nicotinamide phosphoribosyltransferase)
- NADSYN1 (NAD synthetase 1)
- DCK (deoxycytidine kinase)
- GUCY2C (guanylate cyclase 2C)
- NADK (NAD kinase)
- AMPD3 (adenosine monophosphate deaminase 3)
- ADSL (adenylosuccinate lyase)
- NAPRT (nicotinate phosphoribosyltransferase)
- NMNAT2 (nicotinamide nucleotide adenylyltransferase 2)
- AMPD2 (adenosine monophosphate deaminase 2)
- AK3 (adenylate kinase 3)
- ATP5MG (ATP synthase membrane subunit g)
- GUCY1B1 (guanylate cyclase 1 soluble subunit beta 1)
- ATP5F1C (ATP synthase F1 subunit gamma)
- NPR2 (natriuretic peptide receptor 2)
- PAPSS1 (3'-phosphoadenosine 5'-phosphosulfate synthase 1)
- NME7 (NME/NM23 family member 7)
- NPPC (natriuretic peptide C)
- ATP5F1D (ATP synthase F1 subunit delta)
- ATP5ME (ATP synthase membrane subunit e)
- F7H566
- GUK1 (guanylate kinase 1)
- ATP5MC2 (ATP synthase membrane subunit c locus 2)
- ATP5PF (ATP synthase peripheral stalk subunit F6)
- HAAO (3-hydroxyanthranilate 3,4-dioxygenase)
- APRT (adenine phosphoribosyltransferase)
- ADCY1 (adenylate cyclase 1)
